Phenotype: abnormal lymph node germinal center morphology
Species: Mus musculus
Database: Mouse Genome Informatics, Mammalian Phenotype annotations of single-gene genotypes
Description: any structural anomaly of the area of the lymph node secondary follicle where antigen-activated B-cell blasts are stimulated by antigens and proliferate, with the immunoglobulin genes undergoing somatic hypermutation, before the cells migrate away as plasma cells or memory cells
Identifier: MP:0008522
Synonyms: abnormal lymph node germinal centre morphology
Parent terms: is a abnormal lymph node secondary follicle morphology
Child terms with annotated genes: absent lymph node germinal center (8)

Genes whose perturbation gives this phenotype (14):
- Bhlhe40 (basic helix-loop-helix family, member e40): Bhlhe40<tm1Tan>/Bhlhe40<tm1Tan> PMID:11668339
- Btk (Bruton agammaglobulinemia tyrosine kinase): Btk<tm1Wk>/Btk<tm1Wk> PMID:9088978
- Ccr7 (C-C motif chemokine receptor 7): Ccr7<tm1Rfor>/Ccr7<tm1Rfor> PMID:10520991
- Cd37 (CD37 antigen): Cd37<tm1Hor>/Cd37<tm1Hor> PMID:10891477
- Cd40 (CD40 antigen): Cd40<tm1Geha>/Cd40<tm1Geha> PMID:9088978
- Cdkn2b (cyclin dependent kinase inhibitor 2B): Cdkn2b<tm1Bbd>/Cdkn2b<tm1Bbd> PMID:10880462
- Cxcl13 (C-X-C motif chemokine ligand 13): Cxcl13<tm1Cys>/Cxcl13<tm1Cys> PMID:10917533
- Igh (immunoglobulin heavy chain complex): Igh<tm5.1Cgn>/Igh<tm5.1Cgn> PMID:14758357
- Klhl6 (kelch-like 6): Klhl6<tm1Sato>/Klhl6<tm1Sato> PMID:16166635
- Lat (linker for activation of T cells): Lat<tm1.1Mal>/Lat<tm1.1Mal> PMID:16887989
- Lgals9 (lectin, galactose binding, soluble 9): Lgals9<tm1.1Cfg>/Lgals9<tm1.1Cfg> PMID:23118208
- Prkcd (protein kinase C, delta): Prkcd<tm1Kin>/Prkcd<tm1Kin> PMID:11976687
- Rc3h1 (RING CCCH (C3H) domains 1): Rc3h1<san>/Rc3h1<+> PMID:22700722
- Rras2 (RAS oncogene related 2): Rras2<Gt(OST361011)Lex>/Rras2<Gt(OST361011)Lex> PMID:19561613

Further genes annotated to more specific terms (8):
- Bcl6 (B cell leukemia/lymphoma 6)
- Cd40lg (CD40 ligand)
- Irf4 (interferon regulatory factor 4)
- Nfkb2 (nuclear factor of kappa light polypeptide gene enhancer in B cells 2, p49/p100)
- Pou2af1 (POU domain, class 2, associating factor 1)
- Tnf (tumor necrosis factor)
- Traf2 (TNF receptor-associated factor 2)
- Unc13d (unc-13 homolog D)
